Relations of Saccharomyces cerevisiae PIN4 in curated interaction databases, through Pathway Commons

PIN4 interacts with CCR4 (BioGRID) [PMID 29158339]; IMD3 (IntAct) [PMID 16429126]; PAB1 (IntAct) [PMID 16429126]; RAD53 (IntAct/BioGRID) [PMID 15024067]; RPL10 (IntAct) [PMID 16429126]; RPL27A (IntAct) [PMID 16429126]; RPL3 (IntAct) [PMID 16429126]; RPS17B (IntAct) [PMID 16429126]; RPS3 (IntAct) [PMID 16429126]; RPS5 (IntAct) [PMID 16429126]; SSA1 (IntAct) [PMID 23217712]; SSA2 (IntAct) [PMID 16429126]; TIF1 (IntAct/BioGRID) [PMID 11805826, 16429126].